NUGC4
Homo sapiens, Harmonizome dataset CCLE Cell Line Gene Mutation Profiles

A immortal human stomach-derived cell line cell that has the characteristics: Human cell line derived from signet ring cell carcinoma of stomach. TKG0449 (Deposited from Tohoku Univ.). (Cell Line Ontology, CLO_0050789)

Set type: cell line
Association: gene-cell line associations by mutation of gene in cell line
Measurement: gene mutation by hybrid capture sequencing

Genes (75):
CARD14, BRCA1, NFIA, TNFSF10, CUBN, SMG1, MAP3K1, RPS6KL1, PAX3, MAML2, TRIM33, NFKB1, LRRK2, CACNB2, MYLK, NF1, RPS6KB1, KAT6B, CDK16, ACACB, MAML3, PIK3C2A, RPS6KA5, TNIK, NR1H2,
HNF1A, CAMK2A, VEGFC, CEP43, CAD, CAMKK2, EPHA8, TNFRSF10B, PPP3CC, NPR1, PRKDC, SPEN, ROR2, ILK, LZTR1, MAP3K21, ADAM28, GRIA3, AAK1, PIK3C2G, FLI1, MYH11, RAPGEF2, EPHB2, TBCK,
MAP3K14, HMGA2, CLTCL1, NEK3, GUCY2C, VPS13B, EGF, CDH1, EPHA6, STK31, GTSE1, AURKC, PDE4DIP, ADGRG4, NGF, FNBP1, LAMA1, HIP1, SMAD3, TRPS1, AKAP12, GRIN2A, NCAM1, PDGFRA, DST
